Organism: Homo sapiens
Source: miEAA, miRTarBase mature

microRNAs (3):
hsa-miR-1-3p, hsa-miR-26b-5p, hsa-miR-765

microRNA set: EMP3
